SLC6A6 (Homo sapiens): relations recorded in curated interaction databases

SLC6A6 interacts with ADGRG5 (IntAct/BioGRID) [PMID 28514442]; B3GAT1 (BioGRID) [PMID 34079125]; CDC42 (BioGRID) [PMID 31871319]; CFTR (IntAct) [PMID 36012204]; DIRAS3 (BioGRID) [PMID 34079125]; FZR1 (BioGRID) [PMID 33306668]; GJD3 (BioGRID) [PMID 34079125]; GPR21 (IntAct/BioGRID) [PMID 28514442]; HSPA5 (IntAct/BioGRID) [PMID 30021884]; KCNK3 (IntAct) [PMID 36012204]; KRAS (IntAct/BioGRID) [PMID 30194290, 30639242, 34079125]; LAMP3 (BioGRID) [PMID 34079125]; LGALS9 (IntAct/BioGRID) [PMID 26186194, 28514442, 33961781]; LYN (BioGRID) [PMID 34079125]; NMUR2 (IntAct/BioGRID) [PMID 28514442]; NRAS (IntAct/BioGRID) [PMID 30194290]; OR6T1 (BioGRID) [PMID 33961781]; PDZK1 (BioGRID) [PMID 28514442, 33961781]; PDZK1P1 (IntAct) [PMID 28514442]; RAB2A (BioGRID) [PMID 34079125]; RAB5C (BioGRID) [PMID 34079125]; RAC1 (BioGRID) [PMID 31871319]; RAC2 (BioGRID) [PMID 31871319]; RHOB (BioGRID) [PMID 31871319, 34079125]; RHOD (BioGRID) [PMID 31871319].
SLC6A6 interacts with RHOF (BioGRID) [PMID 31871319]; RHOG (BioGRID) [PMID 31871319]; RHOJ (BioGRID) [PMID 31871319]; RIGI (BioGRID) [PMID 32513696]; RNF123 (BioGRID) [PMID 29676528]; RPN1 (BioGRID) [PMID 34079125]; STX4 (BioGRID) [PMID 34079125]; STX7 (BioGRID) [PMID 34079125]; TGOLN2 (BioGRID) [PMID 35696571]; TMEM17 (IntAct/BioGRID) [PMID 26638075]; TMEM216 (IntAct/BioGRID) [PMID 26638075]; TNFRSF10C (BioGRID) [PMID 33961781]; TRIM67 (BioGRID) [PMID 36215168].